Organism: Homo sapiens
Source: Harmonizome dataset HPO Gene-Disease Associations
Set type: phenotype
Association: gene-phenotype associations by mapping disease genes to disease phenotypes
Measurement: association by data aggregation

Genes (38):
ACOX1, AP4M1, ARHGEF9, ARX, ATRX, B3GLCT, CC2D1A, CDKL5, CTSD, DMPK, GCH1, HCCS, KAT6B, KDM5C, L2HGDH, MECP2, MGAT2, MTRR, NDE1, NDP, NKX2-5, OFD1, PEX1, PTS, RAB3GAP2,
SLC16A2, SLC35C1, SLC9A6, SNAP29, SRD5A3, SUCLA2, TCF4, TK2, TSHB, UBE3A, UROC1, WDR81, ZNF592

Set: intellectual disability, progressive
The term progressive intellectual disability should be used if intelligence decreases/deteriorates over time. (Human Phenotype Ontology, HP_0006887)
Link: http://compbio.charite.de/hpoweb/showterm?id=HP:0006887
